GO0001570 vasculogenesis
Homo sapiens, miEAA, miRWalk GO mature

microRNAs (119):
hsa-miR-134-5p, hsa-miR-138-5p, hsa-miR-142-3p, hsa-miR-150-5p, hsa-miR-133a-3p, hsa-miR-7-5p, hsa-miR-19b-3p, hsa-miR-330-3p, hsa-miR-222-3p, hsa-miR-103a-3p, hsa-miR-372-3p, hsa-miR-204-5p, hsa-miR-429, hsa-miR-221-3p, hsa-miR-148b-3p, hsa-miR-335-5p, hsa-miR-125b-5p, hsa-miR-375-3p, hsa-miR-34b-5p, hsa-miR-107, hsa-miR-663a, hsa-miR-132-3p, hsa-miR-19b-1-5p, hsa-miR-106b-5p, hsa-miR-30a-3p,
hsa-miR-140-5p, hsa-miR-31-5p, hsa-miR-145-5p, hsa-miR-200a-3p, hsa-miR-15b-5p, hsa-miR-1226-3p, hsa-miR-155-5p, hsa-miR-181a-5p, hsa-miR-425-5p, hsa-miR-373-3p, hsa-miR-126-3p, hsa-miR-615-3p, hsa-miR-125a-5p, hsa-miR-149-5p, hsa-let-7e-5p, hsa-miR-331-3p, hsa-miR-193a-3p, hsa-miR-186-5p, hsa-miR-92a-3p, hsa-miR-520g-3p, hsa-miR-302d-3p, hsa-miR-100-5p, hsa-miR-877-5p, hsa-let-7a-5p, hsa-miR-424-5p,
hsa-miR-630, hsa-miR-124-3p, hsa-miR-212-3p, hsa-miR-215-5p, hsa-miR-106a-5p, hsa-miR-196a-5p, hsa-miR-340-5p, hsa-miR-147a, hsa-miR-151a-3p, hsa-miR-26a-5p, hsa-miR-9-5p, hsa-miR-200c-3p, hsa-miR-361-5p, hsa-miR-20b-5p, hsa-miR-504-5p, hsa-miR-130b-3p, hsa-miR-199a-5p, hsa-miR-34b-3p, hsa-miR-21-5p, hsa-miR-342-5p, hsa-miR-30c-5p, hsa-miR-93-5p, hsa-miR-34c-5p, hsa-miR-20a-5p, hsa-miR-328-3p,
hsa-miR-17-5p, hsa-miR-326, hsa-miR-29b-3p, hsa-miR-16-5p, hsa-miR-24-3p, hsa-let-7c-5p, hsa-miR-19a-3p, hsa-miR-34a-5p, hsa-miR-503-5p, hsa-miR-940, hsa-miR-192-5p, hsa-miR-128-3p, hsa-miR-205-5p, hsa-miR-760, hsa-miR-101-3p, hsa-miR-383-5p, hsa-miR-378a-3p, hsa-miR-193b-3p, hsa-miR-877-3p, hsa-let-7b-5p, hsa-miR-199a-3p, hsa-miR-590-5p, hsa-miR-324-5p, hsa-miR-652-3p, hsa-miR-15a-5p,
hsa-miR-195-5p, hsa-miR-423-5p, hsa-miR-590-3p, hsa-miR-1236-3p, hsa-miR-30b-5p, hsa-miR-200b-3p, hsa-miR-1-3p, hsa-let-7d-5p, hsa-miR-26b-5p, hsa-miR-346, hsa-miR-214-3p, hsa-miR-338-3p, hsa-miR-98-5p, hsa-miR-520h, hsa-miR-29c-3p, hsa-miR-671-3p, hsa-miR-18a-5p, hsa-miR-302b-3p, hsa-miR-141-3p
